Pathway: Validated transcriptional targets of AP1 family members Fra1 and Fra2
Species: Mus musculus
Database: NCI-Nature Pathway Interaction Database, Enrichment Map gene sets
Note: members projected from human orthologs

Genes (34):
Mmp2, Il6, Ccnd1, Lama3, Hmox1, Ccna2, Plau, Lif, Mmp9, Nos3, Col1a2, Atf4, Ep300, Usf2, Itgb4, Cdkn2a, Txlng, Sp1, Jun, Thbd, Gja1, Fosl1, Mmp1a, Nfatc2, Plaur,
Junb, Fosl2, Nfatc1, Jund, Dcn, Mgp, Nfatc3, Dmtf1, Ccl12
